# Shock, Hemorrhagic

Organism: Homo sapiens
Source: DisGeNET, curated associations
Class: Pathologic Function

Associated genes (7):
- CXCL1 (C-X-C motif chemokine ligand 1): score 0.50; CTD; 1 papers
- IL6 (interleukin 6): score 0.50; CTD; 1 papers
- SLC9A1 (solute carrier family 9 member A1): score 0.50; CTD; 1 papers
- TNF (tumor necrosis factor): score 0.50; CTD; 1 papers
- CXCL2 (C-X-C motif chemokine ligand 2): score 0.30; CTD; 1 papers
- ICAM1 (intercellular adhesion molecule 1): score 0.30; CTD; 1 papers
- MPO (myeloperoxidase): score 0.30; CTD; 1 papers

UMLS: C0036982
